Organism: Homo sapiens
Source: ChEA3 tissue library, prostate
Content: genes co-expressed with the factor in samples of this tissue

Co-expressed genes (300):
TBCAP3, BRICD5, SRPK2P1, RP11-90O23.1, RP11-734E19.1, RP11-315D16.2, DEGS2, DPP6, DGCR6, RP11-10G12.2, CTC-479C5.12, SUN3, RP11-480O10.2, KRTAP5-4, SPDYE7P, RP1-296G17.3, GP1BB, MTND4P30, RPL23AP57, MESD, NR1I3, MGC2752, NPM1P4, TEKT3, RP11-290O12.1,
RMND5B, CTC-484M2.1, SIX3, DGAT1, ANKRD19P, YWHAEP1, LL0XNC01-131B10.2, RPL13AP6, RPL21P122, RP11-130L8.3, RP4-785G19.2, FUZ, RP11-434D2.9, HMGB1P1, RPL12P27, EMILIN3, PTGDR2, AL354828.1, AC111200.2, DNAJC17, P2RY11, GS1-309P15.4, THOC2, RPL5P9, SLC13A1,
ST13P2, DNASE2, PHKG1, RP11-345J4.5, GABBR2, GBP1P1, CTD-2090I13.3, RP11-93O17.2, CTU1, METRN, DND1, RP11-542C16.2, CRLF2, RSPH9, BRD7P2, AC091492.2, DHRS7B, ZNF414, AIPL1, RP11-23E10.4, SHC1P2, RP11-24B13.2, RPF2, GINS2, SLC25A48,
MIEN1, SLC49A3, SMDT1, FAM221B, RP11-113I24.1, SLC60A2P1, RP5-928E24.4, CTC-260F20.3, RP11-354K4.1, POLD4, RP11-692M12.5, RP11-983G14.3, DBIL5P, RPS8P10, RPL23AP38, RPL12P12, ZNF257, SH2D7, CTD-2192J16.22, RNASEK-C17orf49, RPGRIP1, CCL15, B3GNT4, KLLN, FOXP3,
RP11-48B14.1, FAM133DP, SLC39A4, PPM1N, GGTA2P, OR8B6P, LIN7B, AC008686.1, RAD9A, PSMD10P2, SLA2, PURA, RPL12P13, EIF5B, GAGE1, CSTL1, SUPT4H1, TM7SF2, CHST5, PPP1R27, CABP7, FRG1FP, RP11-36C20.1, MMAB, RP11-820K3.2,
TTC36, RP11-43P5.1, CCDC74BP1, ST13P3, ST13P15, JMJD8, AD000671.6, HMGN1P38, SHCBP1L, FRG1CP, TMEM223, CCDC34, PIGM, COA8, MMP24, AC009950.1, ITFG2, DALRD3, STK16, LYPD4, RPL5P24, FIMP1, RP11-356M20.2, ARID3A, PPP1R14D,
RPL13AP3, MYL10, ZNF526, FUT2BP, SNRNP35, TYW2, MRGBP, SRP72P1, QTGAL, RPL5P12, NAP1L6P, NENF, CWF19L2, AC129778.2, SYT14, ECE2, RPL12P42, COPS6, CMB9-22P13.1, CCDC174, CD72, MIXL1, FRG1EP, RPSAP75, ARL14EP,
HMGN1P37, KNOP1P4, TIMM50, TRMT2A, GPATCH1, RAB13, BNIP3P1, ARHGAP19-SLIT1, NDUFS6, RP11-234N17.1, PTMAP1, ENOX2, FIBP, YBX1P1, HMGB1P5, CCDC107, PRR23C, FAM78A, C17orf67, MGMT, LIPT2, HMGN1P14, GAGE12E, ALKBH4, BAIAP3,
KCTD19, BCDIN3D, DLEC1, MPV17L2, RPS26, PRRG3, IFT122, ZNF428, MNS1, WDR55, TMEM239, ANAPC7, POLR1G, RP11-628J14.1, ANKRD16, GCDH, HOATZ, ODAPH, TRAPPC5, SLC4A1APP1, FGF8, TTLL2, SNRNP48, EIF5AL1, OR7E14P,
HS3ST1, AC004953.1, USP27X, GOLGA6L5P, ALKBH7, RP11-64B16.2, TIMM22, TREX2, DNAJC30, ZNF771, RP11-701I24.1, PRMT7, SIL1, RP11-3B12.4, PAICSP1, CIMIP2A, LSMEM2, GRK4, CTC-454I21.3, SLC7A9, RP11-691N7.6, BCL7A, GALNT9, RP11-529J17.3, HDDC2,
C5orf63, NMT1, PTGIR, CENPK, FDX2, RPL23AP31, GPR85, TRIML2, DNAJB12, PECR, RXFP1, TIMM8B, AC013474.4, HTATSF1P1, GJD2, GCC1, DDX25, EXOSC9, MTCO1P25, EIF2S2P2, CDX2, CCNB3P1, RPSAP69, FAM110A, PDE6B,
NQO2, TRIM64, TENT4B, PHKG2, STOML1, C1orf35, HAUS5, NKPD1, OR8B7P, OAZ1, TIMM13, B3GAT2, PLEKHA3, SLC5A2, ANKRD20A17P, PTRH1, RP11-1081M5.3, NDUFA3, RSU1P2, MEA1, ZNF90P3, TBCAP2, NPB, PIPSL, CEP104

Transcription factor: FOXH1 (forkhead box H1)
